# midbody

Organism: Caenorhabditis elegans
Source: WormEnrichr library Anatomy GeneRIF
Set type: genes linked to the term through PubMed papers that mention both

Genes (18):
nck-1, lin-39, elt-6, dyn-1, mig-15, cep-1, par-6, ani-1, daf-2, par-3, mig-38, lin-26, air-2, sep-1, lem-3, txdc-9, rack-1, nud-1
